Organism: Gallus gallus
Source: Gene Ontology annotations
Aspect: molecular function
Evidence codes: IEA electronic annotation

Genes annotated directly (1):
- ACSM3 (acyl-CoA synthetase medium-chain family member 3): enables, IEA

GO term: propionate CoA-transferase activity
Catalysis of the reaction: acetyl-CoA + propanoate = acetate + propanoyl-CoA.
Identifier: GO:0018729
Parent terms: is a CoA-transferase activity
